# MSL complex

Organism: Caenorhabditis elegans
Source: Gene Ontology annotations
Aspect: cellular component
Evidence codes: IBA biological aspect of ancestor

A histone acetyltransferase complex that catalyzes the acetylation of a histone H4 lysine residue at position 16. In human, it contains the catalytic subunit MOF, and MSL1, MSL2 and MSL3.

Genes annotated directly (1):
- mys-2 (Histone acetyltransferase): part of, IBA

Identifier: GO:0072487
Parent terms: is a H4 histone acetyltransferase complex
